Organism: Danio rerio
Source: FishEnrichr library KEGG 2019
Set type: genes taking part in a curated pathway

Genes (174):
eif2b3 mtor srsf2a nfkb1 si:busm1-266f07.1 daxx tap2a ppp1caa irak1 alyref c3a.6 jak2a pik3r3b traf2b itgb3b il6 hcfc1b eif2s1b tp53 bcl2l1 srsf1a zgc:153993 traf3 mavs mhc1uea
mhc2dcb tap1 akt1 sting1 c5 b2ml tlr9 jak1 badb eif2b1 ifnphi3 srsf6b ppp1cbl il12a zmp:0000001127 calr3a tnfb nfkbiab si:busm1-194e12.8 il1b rheb tnfsf14a syk calr srsf2b
tsc1a ifnphi1 srsf4 bcl2b tsc1b zgc:153759 pdia3 tyk2 mhc1uxa2 fas pkz hcfc2 pou2f2a crfb2 c3a.1 c3a.3 srsf6a b2m stat1a tbk1 rela pou2f1a akt3b eif2ak4 irf7
cgasa ifih1 nxf1a pik3cd ccl39.6 srsf7a pik3r1 ppp1cab mhc2dga ticam1 cfp akt2 tlr3 il12ba tnfrsf1a pou2f3 eif2ak2 fadd znf1007 irf9 src eif2b4 nfkbiaa eif4ebp1 tapbp.2
baxa srsf3b pdia8 irak4 birc2 akt2l nectin1b mhc2daa si:ch73-237c6.1 ptpn11a map3k7 srsf7b srsf1b c3a.2 pik3ca tab1 mhc2dgb il10rb srpk1b tnfa mhc2a rhebl1 traf5 rigi faslg
casp3b traf6 srsf5a cd74a pik3cb ppp1cc chuk ikbkg traf2a myd88 eif2ak1 casp8 eif2ak3 ppp1cb eif2b5 calr3b ptpn11b ikbke bida ifngr1l hcfc1a stat1b tab2 card9 srsf9
pik3r2 jak2b bcl2a casp10 itga5 tradd mhc2dab akt3a tsc2 nxf1b srpk1a apaf1 casp9 srsf5b tapbp.1 socs3b cycsb eif2b2 ikbkb casp3a tlr2 ifng1 irf3 pou2f1b

Set: Herpes simplex virus 1 infection
